microRNA set: positive regulation of anoikis (GO:2000210)
Species: Homo sapiens
Database: miEAA, GO Annotations indirect mature

microRNAs (150):
hsa-let-7a-5p, hsa-miR-106a-5p, hsa-miR-106b-5p, hsa-miR-1237-5p, hsa-miR-1273h-5p, hsa-miR-130a-3p, hsa-miR-130b-3p, hsa-miR-142-3p, hsa-miR-148a-3p, hsa-miR-148b-3p, hsa-miR-149-3p, hsa-miR-152-3p, hsa-miR-15a-5p, hsa-miR-15b-5p, hsa-miR-16-5p, hsa-miR-17-5p, hsa-miR-1827, hsa-miR-183-5p, hsa-miR-193b-3p, hsa-miR-195-5p, hsa-miR-20a-5p, hsa-miR-20b-5p, hsa-miR-214-3p, hsa-miR-221-5p, hsa-miR-26b-5p,
hsa-miR-28-5p, hsa-miR-301a-3p, hsa-miR-301b-3p, hsa-miR-302a-3p, hsa-miR-302b-3p, hsa-miR-302c-3p, hsa-miR-302d-3p, hsa-miR-302e, hsa-miR-30b-3p, hsa-miR-30c-1-3p, hsa-miR-30c-2-3p, hsa-miR-3122, hsa-miR-3152-5p, hsa-miR-3186-5p, hsa-miR-32-5p, hsa-miR-331-3p, hsa-miR-346, hsa-miR-3529-3p, hsa-miR-3609, hsa-miR-3619-5p, hsa-miR-3666, hsa-miR-3689a-3p, hsa-miR-3689b-3p, hsa-miR-3689c, hsa-miR-370-5p,
hsa-miR-372-3p, hsa-miR-373-3p, hsa-miR-383-3p, hsa-miR-3913-5p, hsa-miR-3929, hsa-miR-3937, hsa-miR-3939, hsa-miR-424-5p, hsa-miR-4295, hsa-miR-4478, hsa-miR-4488, hsa-miR-450a-1-3p, hsa-miR-454-3p, hsa-miR-4642, hsa-miR-4649-3p, hsa-miR-4696, hsa-miR-4697-5p, hsa-miR-4720-5p, hsa-miR-4728-5p, hsa-miR-4731-3p, hsa-miR-4796-3p, hsa-miR-4799-3p, hsa-miR-4801, hsa-miR-484, hsa-miR-485-5p,
hsa-miR-486-3p, hsa-miR-488-5p, hsa-miR-497-5p, hsa-miR-519d-3p, hsa-miR-520a-3p, hsa-miR-520b-3p, hsa-miR-520c-3p, hsa-miR-520d-3p, hsa-miR-520e-3p, hsa-miR-520f-3p, hsa-miR-526b-3p, hsa-miR-548a-5p, hsa-miR-548ab, hsa-miR-548ad-5p, hsa-miR-548ae-5p, hsa-miR-548ah-5p, hsa-miR-548ak, hsa-miR-548am-5p, hsa-miR-548ap-5p, hsa-miR-548aq-5p, hsa-miR-548ar-5p, hsa-miR-548as-5p, hsa-miR-548au-5p, hsa-miR-548ay-5p, hsa-miR-548b-5p,
hsa-miR-548bb-5p, hsa-miR-548c-5p, hsa-miR-548d-5p, hsa-miR-548h-5p, hsa-miR-548i, hsa-miR-548j-5p, hsa-miR-548o-5p, hsa-miR-548w, hsa-miR-548y, hsa-miR-5586-5p, hsa-miR-5588-5p, hsa-miR-559, hsa-miR-616-3p, hsa-miR-6165, hsa-miR-636, hsa-miR-6513-5p, hsa-miR-665, hsa-miR-668-3p, hsa-miR-6776-3p, hsa-miR-6778-3p, hsa-miR-6779-5p, hsa-miR-6780a-5p, hsa-miR-6785-5p, hsa-miR-6788-5p, hsa-miR-6791-3p,
hsa-miR-6799-5p, hsa-miR-6808-5p, hsa-miR-6829-3p, hsa-miR-6836-3p, hsa-miR-6838-5p, hsa-miR-6846-5p, hsa-miR-6848-5p, hsa-miR-6858-3p, hsa-miR-6883-5p, hsa-miR-6884-5p, hsa-miR-6893-5p, hsa-miR-7106-5p, hsa-miR-7160-5p, hsa-miR-761, hsa-miR-770-5p, hsa-miR-7977, hsa-miR-8073, hsa-miR-8485, hsa-miR-873-5p, hsa-miR-887-5p, hsa-miR-92a-3p, hsa-miR-92b-3p, hsa-miR-93-5p, hsa-miR-940, hsa-miR-98-5p
